Organism: Arabidopsis thaliana
Source: Gene Ontology annotations
Aspect: biological process
Evidence codes: IMP mutant phenotype

Genes annotated directly (1):
- PHYA (phytochrome A): acts upstream of or within, IMP PMID:9351250

GO term: response to very low fluence red light stimulus
Any process that results in a change in state or activity of a cell or an organism (in terms of movement, secretion, enzyme production, gene expression, etc.) as a result of a very low fluence red light stimulus. Red light is electromagnetic radiation of wavelength of 580-700nm. Very low fluence red light is defined in this case as short pulses of red light followed by darkness, providing light levels of less than 0.001 mmol/m2/sec.
Identifier: GO:0010203
Parent terms: is a response to red light; is a response to very low light intensity stimulus
